Organism: Drosophila melanogaster
Source: Alliance of Genome Resources disease annotations
Evidence codes: IEA electronic annotation

Associated genes (1):
- Lim3 (Lim3): implicated via orthology, IEA based on LHX4 (Hsa)

Disease: combined pituitary hormone deficiency 4
A combined pituitary hormone deficiency that has material basis in heterozygous mutation in the LHX4 gene on chromosome 1q25.
Identifier: DOID:0061017
Synonyms: combined pituitary hormone deficiency with or without cerebellar defects; CPHD4; LHX4-RELATED CONDITION; short stature, pituitary and cerebellar defects, and small sella turcica; short stature-pituitary and cerebellar defects-small sella turcica syndrome
Parent terms: is a autosomal dominant disease; is a Multiple Abnormalities; is a combined pituitary hormone deficiency
